microRNA: rno-miR-93-3p
Species: Rattus norvegicus
Database: miRDB v6.0
Method: targets predicted by MirTarget, scored from 50 to 100; a score above 80 is most likely real

Predicted targets, score 80 to 90 (31):
- Lrrc8e (leucine rich repeat containing 8 VRAC subunit E)
- Dlgap1 (DLG associated protein 1)
- Tut4 (terminal uridylyl transferase 4)
- Rbm14 (RNA binding motif protein 14)
- Man1c1 (mannosidase, alpha, class 1C, member 1)
- B4galt4 (beta-1,4-galactosyltransferase 4)
- Tox4 (TOX high mobility group box family member 4)
- Bclaf3 (BCLAF1 and THRAP3 family member 3)
- Phldb1 (pleckstrin homology-like domain, family B, member 1)
- Grid2 (glutamate ionotropic receptor delta type subunit 2)
- Rcor1 (REST corepressor 1)
- Sele (selectin E)
- Trub1 (TruB pseudouridine synthase family member 1)
- Brk1 (BRICK1 subunit of SCAR/WAVE actin nucleating complex)
- Runx2 (RUNX family transcription factor 2)
- Zpbp (zona pellucida binding protein)
- Plppr5 (phospholipid phosphatase related 5)
- Plppr4 (phospholipid phosphatase related 4)
- Ntrk2 (neurotrophic receptor tyrosine kinase 2)
- Pllp (plasmolipin)
- Prrt3 (proline-rich transmembrane protein 3)
- Cacnb2 (calcium voltage-gated channel auxiliary subunit beta 2)
- Ermn (ermin)
- Ctnnal1 (catenin alpha-like 1)
- Ogt (O-linked N-acetylglucosamine (GlcNAc) transferase)
- Ccr5 (C-C motif chemokine receptor 5)
- Mxi1 (MAX interactor 1, dimerization protein)
- Zcchc17 (zinc finger CCHC-type containing 17)
- Gtf2i (general transcription factor II I)
- Ppp6c (protein phosphatase 6, catalytic subunit)
- C2cd2l (C2CD2-like)

Predicted targets, score 90 to 100 (6):
Glcci1 Wdr26 2310002L09Rikl Lyplal1 Nfat5 Ca7
